microRNA set: CTBP2
Species: Homo sapiens
Database: miEAA, TransmiR Transcription factors precursor

microRNAs (11):
hsa-mir-3648-2, hsa-mir-4729, hsa-mir-663a, hsa-mir-6775, hsa-mir-10396a, hsa-mir-10397, hsa-mir-3667, hsa-mir-4485, hsa-mir-124-2, hsa-mir-616, hsa-mir-4281
